Organism: Mus musculus
Source: Institute of Bioinformatics, Enrichment Map gene sets
Note: members projected from human orthologs

Genes (36):
Lyn Rel Ptpn11 Csnk1e Mapk3 Lck Syp Il3ra Shc1 Jak1 Gab2 Cish Cbl Cdkn1b Stat1 Csf3 Jak2 Cdk2 Rps6ka1 Stat5b Socs3 Pom121 Akt1 Fth1 Syk
Grb2 Mapk1 Stat5a Mapk14 Inpp5d Prkci Stat3 Csf3r Hck Pla2g1b Tyk2

Pathway: G-CSF
